endodermal cell fate commitment
Caenorhabditis elegans, Gene Ontology annotations

The cell differentiation process that results in commitment of a cell to become part of the endoderm.

Identifier: GO:0001711
Synonyms: endoderm cell fate commitment
Parent terms: is a cell fate commitment involved in formation of primary germ layer; part of endodermal cell differentiation
Child terms with annotated genes: endodermal cell fate specification (17); endodermal cell fate determination (1)
Aspect: biological process
Evidence codes: IMP mutant phenotype

Genes annotated directly (1):
- sys-1 (Beta-catenin homolog sys-1): involved in, IMP PMID:17567664

Further genes annotated to more specific terms (18):
- apr-1 (Adenomatous polyposis coli protein;Adenomatous polyposis coli protein-related protein 1)
- dsh-2 (DiSHevelled related)
- elt-7 (Transcription factor elt-7)
- end-1 (GATA-type domain-containing protein)
- end-3 (GATA-type domain-containing protein)
- lit-1 (Serine/threonine kinase NLK)
- med-1 (GATA-type domain-containing protein)
- med-2 (GATA-type domain-containing protein)
- mig-14 (Protein wntless homolog)
- mig-5 (Segment polarity protein dishevelled homolog mig-5)
- mom-1 (Protein-serine O-palmitoleoyltransferase porcupine)
- mom-2 (Protein mom-2)
- mom-4 (Mitogen-activated protein kinase kinase kinase mom-4)
- mom-5 (Protein mom-5)
- skn-1 (BZIP domain-containing protein;Protein skinhead-1)
- src-1 (Tyrosine protein-kinase src-1)
- tap-1 (TGF-beta-activated kinase 1 and MAP3K7-binding protein 1)
- wrm-1 (Armadillo repeat-containing protein wrm-1)
